Organism: Homo sapiens
Source: Harmonizome dataset Pathway Commons Protein-Protein Interactions
Set type: interacting protein
Association: protein-protein associations from low-throughput or high-throughput protein-protein interaction data
Measurement: association by data aggregation

Genes (661):
WASF3, H1-3, BTK, CHAF1A, LIG3, LIMK2, TNK2, SHB, CBL, ARL1, PDGFB, RNPC3, BRCA2, RPS10, SNAP29, AHSG, SFN, PLEKHG2, WAS, ANAPC10, DUSP15, ANKRA2, JUN, PIK3AP1, TGFBR1,
PRICKLE3, BAZ2A, TANK, CCNE1, DDB2, TIMM44, MARK2, COL1A1, YWHAZ, TUBB, CABLES2, GRIP2, PPIL1, ZAP70, NFASC, SCARF2, NEDD4, DENND2B, PDGFRB, TRIM33, TRIM28, CAT, PARP1, RCBTB1, STK16,
TYK2, FLNA, RIMS1, BRPF3, TESK2, AURKA, UPF2, CAST, F2RL2, CSNK2A1, ASH2L, PHKG2, MUC1, RTN4, RPL11, FGR, RYBP, BCL2L1, BRCA1, HOXC9, DDX41, ACVR2A, GPX1, ROCK2, NEFM,
MAPK8, HEXA, JAK2, PTBP3, TERF1, BET1, UBASH3B, BMPR1A, SOCS1, MZT2B, HUWE1, APOL5, MYC, CNTNAP1, PTK2, UPF1, CAMK2G, SYNJ2, RPS14, SOS1, WASF2, SNRPE, LATS2, SPTAN1, POLD1,
SRPK2, CDK2, PCDHA7, PIK3R1, RPL30, CLK1, GTSE1, EPHB3, IRAK1, CTNND1, RAB1A, DNM1, CKAP5, WASF1, CNOT12, NACA, DOK2, CTNNA1, PAK4, PRKAA1, DDB1, DLGAP2, SORBS1, RAPGEF1, HNRNPK,
CD19, SRGAP1, CEP43, TRAF6, GAK, CNTFR, RACK1, TUSC2, PAK2, TUB, CEP55, CSNK2A2, PRX, YWHAE, FYB1, ACAD11, RPS27, PRPF19, MET, PDIA2, SP1, ATM, TP63, PDCD6, NCSTN,
SH3BP1, FIS1, YKT6, KIFC2, VAV1, PAX3, NPVF, TNPO1, TAF15, FYN, SHE, HIKESHI, NCKIPSD, CDK4, HMGB1, ACVR2B, CTNND2, TOPBP1, MKI67, NXPH3, BAIAP2, DNASE1L2, MSANTD4, MAVS, GTF3A,
FLNC, UBC, ROS1, ACAP1, MAP7D2, MST1R, AURKB, WASL, NLK, VPS13A, PRKN, BAG1, C1orf35, DOK3, RPS6KA1, ATF2, CDKN1B, POLR2A, DNM3, LSM2, USP7, NUAK1, PIK3R2, GRB2, IER3IP1,
RPS4X, GATAD2A, TNPO2, PRKCD, EVL, MAPK15, CBLB, WDR41, CCDC59, CDK9, PXN, CUL7, CSNK1G3, UHMK1, CYP4F2, PKN3, AAK1, HCN2, GSTP1, RBM39, AZI2, RPS11, KMT2B, TOP1, CDK3,
PCNA, PKMYT1, CDK5, EP300, HOXB9, SORBS3, GSX2, BIN1, HNRNPR, SYK, NKX2-1, RBFOX2, SHC1, RAC3, RAD52, CDC23, G3BP2, PARK7, TP73, PIP4K2C, PAG1, LRP2, DOCK3, DDX5, TXN,
MYL6, ATR, OSBPL5, HMMR, PRKDC, PLCG1, ZNF768, ASF1A, NUP155, PTPN18, SLC22A3, RPS6KA3, RIN1, MAP4K3, TAOK1, COQ8A, AP2B1, TTK, CDKL5, BCAS2, IKBKE, CTTN, PTPN1, PRKCG, RABAC1,
CAMKK2, GTF2IRD1, SEMA7A, NBEA, DDR1, APP, XPO1, TNRC6C, BACH1, GSK3A, CAMK2D, RPRD1A, EPHA5, HSPD1, HNRNPA1, LRBA, MAP3K8, LSM14A, SH3KBP1, RIPK2, CDH2, EPS15, AP2M1, TFCP2, SUV39H2,
CRKL, NCK1, ALK, DNAJC9, PRKD2, MAP3K2, SRC, NCOA3, TRIM39, EPHB4, ASAP1, HEY1, YIPF1, DNAJA2, RAB10, CAV1, YWHAH, RASA1, RAB8B, ABL2, ULK3, SLK, SPEG, GABBR1, RB1,
ARCN1, SPTLC1, SORBS2, SLC24A1, SMARCA5, GAD1, TSKS, BCR, SLC9A2, NEDD9, REPS1, THOC2, CRK, MAP3K3, MDM2, ERCC6, GSK3B, PTK6, NFS1, CDK7, MICAL1, ARHGEF11, COA5, CSNK1G2, DKKL1,
STK4, MAP2K2, PDCD7, CSNK1D, TRAF2, RTL8C, PRKD1, BRK1, SNX12, CTPS1, AXL, TULP4, SRCIN1, SRI, SSBP1, EPS8, EIF2AK4, PTPN6, MSH5, TAOK3, YES1, LYN, LIMK1, MARK4, TBKBP1,
MAP3K11, ERBB2, LGALS3, TP53, ESS2, EFS, RELN, EFNA5, HSPA4, EPHA2, ORC1, GNS, RPS6KA4, HOXC8, P2RX7, ACTR1A, OGN, MAPK14, FAM110A, FOXF2, MYH10, KIT, CYFIP2, EPHA7, PSTPIP1,
HSPA8, RAD51, SNRNP35, SACK1D, MAPK3, KLF16, SLIT2, ASB16, FER, WNK2, RGS20, TARDBP, TGOLN2, SOCS3, SERPINE1, CLASP1, TERF2, SF3B4, GFAP, PRC1, RAC1, NFAT5, SMARCB1, GSTZ1, RAN,
EPHB2, PTPN4, LCK, MERTK, SEC16A, XRCC6, DYNLL2, ITGB2, PKD1, LDHB, AIRE, MED25, CDON, SEPTIN9, TMPO, CAMK2B, CPSF6, DNM2, APBB1, MIA2, FIP1L1, HSP90AA1, DAZAP1, EMD, BCL7C,
ABI1, DES, LTBP2, DLX4, RER1, ADAM15, PRPF31, SKA3, RAB23, DOK1, SHD, VAT1, CLK4, STK3, GRB10, NCKAP1, TEC, CAMK2A, GRIN2D, YWHAQ, PTGES3, CREB1, DLGAP3, NTRK1, CFL1,
JAK1, BMP8B, YWHAG, INPPL1, SNX8, CAMSAP3, TNK1, HCK, EPB41L3, AP3B1, WRNIP1, CEBPB, SNRPA, LRRK1, TRIP11, MAP3K4, STUB1, TERT, GAB3, CDC42, MED30, CDK1, SPTA1, NCOR1, VPREB1,
SOS2, MED14, MAP4K5, MAP2K6, TUBA1C, CDC27, RPL38, INSR, CTNNB1, CSNK1A1, GPR45, NCF1, YWHAB, PSMA7, CSMD2, SIK2, CSNK1A1L, TLN2, CHRD, C6, MSH4, ACVR1, WDR48, SEC24B, CSK,
BCAR1, BRAF, ERBB4, PDE4D, CSNK1E, CSNK1G1, AP2A1, SH3BP2, SPRR2A, CELSR3, LENG1, GNL3L, LASP1, PRMT1, NELFB, MAZ, RAD9A, PLSCR1, BLK, DOCK1, NEK11, MAP3K1, TBK1, PRDX1, PFDN4,
SLIT1, HOXA9, NEDD4L, TMEM74B, SSRP1, PLS3, TIA1, PSMD4, FES, XPO5, DLGAP4, MYLK, RPS28, SELENON, MSX1, TUBA1A, ACTA1, ARHGAP17, AKAP6, CASP9, SGK1, PPP3CA, CDK12, RPS19BP1, CCNA2,
CSE1L, FLYWCH1, MARCKS, MAPK1, CUL2, HSP90AB1, MDM4, MAP4K1, EGFR, TMED10, MAPK9, MAPK10, BMP2K, NOTCH3, SF3B5, NEK8, NUP50, EIF2AK1, ABR, STON2, YTHDC1, SNX17, CENPA, CCKBR, RIN3,
NEK9, NFKBIA, LRRK2, SNX3, GCN1, PLK1, ANXA1, MAP4K2, RPP38, EPHA3, ABI2, CD2AP, HCN4, IPO5, NCKAP5, MAPT, ROBO1, TF, ERBB3, COX5B, AR, DLGAP1, PIK3C2A, IGF1R, YAP1,
ENAH, ARAF, ANXA2, RPS7, BRD3, RPL35A, PTPN12, RPS6KA6, CELF2, EPHB1, WEE1, SRP19, SLIT3, ALYREF, GIPC1, MEPE, ZMAT5, ESR1, MYL12A, LRP8, CAD, MELK, FRK, RFX1, PKM,
CABLES1, ZDHHC16, PTK2B, RAE1, PSMA4, MTOR, PDK1, SHANK3, ARL8B, MED8, C3

Gene set: ABL1
ABL proto-oncogene 1, non-receptor tyrosine kinase. This gene is a protooncogene that encodes a protein tyrosine kinase involved in a variety of cellular processes, including cell division, adhesion, differentiation, and response to stress. The activity of the protein is negatively regulated by its SH3 domain, whereby deletion of the region encoding this domain results in an oncogene. The ubiquitously expressed protein has DNA-binding activity that is regulated by CDC2-mediated phosphorylation, suggesting a cell cycle function. This gene has been found fused to a variety of translocation partner genes in various leukemias, most notably the t(9;22) translocation that results in a fusion with the 5' end of the breakpoint cluster region gene (BCR; MIM:151410). Alternative splicing of this gene results in two transcript variants, which contain alternative first exons that are spliced to the remaining common exons. [provided by RefSeq, Aug 2014] (NCBI Entrez Gene Database, 25)
Link: http://www.ncbi.nlm.nih.gov/gene/25
